# GLRX

Organism: Homo sapiens
Source: Harmonizome dataset Pathway Commons Protein-Protein Interactions
Set type: interacting protein
Association: protein-protein associations from low-throughput or high-throughput protein-protein interaction data
Measurement: association by data aggregation

glutaredoxin (thioltransferase). This gene encodes a member of the glutaredoxin family. The encoded protein is a cytoplasmic enzyme catalyzing the reversible reduction of glutathione-protein mixed disulfides. This enzyme highly contributes to the antioxidant defense system. It is crucial for several signalling pathways by controlling the S-glutathionylation status of signalling mediators. It is involved in beta-amyloid toxicity and Alzheimer's disease. Multiple alternatively spliced transcript variants encoding the same protein have been identified. [provided by RefSeq, Aug 2011] (NCBI Entrez Gene Database, 2745)

Genes (12):
AQP5, ATP7A, ATP7B, CASP3, GOT2, MAP3K5, MMP23B, NFIC, PTPN1, RRM1, RRM2, UBC

Link: http://www.ncbi.nlm.nih.gov/gene/2745
